Set: abnormal memory t cell morphology
Species: Mus musculus (genes given as human orthologs)
Database: Harmonizome dataset MPO Gene-Phenotype Associations
Description: any structural anomaly of distinctly differentiated long-lived T cells that have the phenotype CD45RO-positive and CD127-positive (Mammalian Phenotype Ontology, MP_0010833)
Link: http://www.informatics.jax.org/searches/Phat.cgi?id=MP:0010833
Set type: phenotype
Association: gene-phenotype associations from phenotyping studies of knockout mice
Measurement: association by various assays depending on phenotype

Genes (65):
BCL6B, EOMES, SYTL1, RBBP7, NFKB1, THEMIS, CARD11, NCR1, IL15RA, RRAS2, CXCR2, IL2RA, IL2RB, IL20RB, NFKBIA, RASGRP1, BACH2, PTPRC, TNFSF13B, PRKCH, IL7R, FBXO7, ZC3H12A, LAIR1, NFIL3,
IRF2, CYBC1, UNC93B1, LAT, NFKBIB, SETMAR, IL15, DCK, ZAP70, DEF6, BATF3, ZNF335, E2F2, GRAP2, STK4, GCLC, WDTC1, RIGI, ARL4D, SYK, KAZN, SGMS1, ITK, TNFSF12, MAN2A1,
ETS1, TBX21, HNRNPLL, CDKN1A, PSMB11, BCL2L1, TESPA1, STK17B, MYC, PTPN22, LAT2, KMT5B, TNFSF13, RASSF5, CORO1A
